# IFAP syndrome 2

Organism: Homo sapiens
Source: GenCC gene-disease validity submissions

Genes (1):
- SREBF1 (sterol regulatory element binding transcription factor 1): strong (autosomal dominant, Ambry Genetics); strong (autosomal dominant, Labcorp Genetics (formerly Invitae)) PMID:31790666 PMID:32497488; strong (autosomal dominant, PanelApp Australia) PMID:31790666 PMID:32497488; moderate (autosomal dominant, G2P) PMID:32497488

Identifier: MONDO:0100221
